Relations of Homo sapiens CDC14A in curated interaction databases, through Pathway Commons

CDC14A interacts with AATK (IntAct/BioGRID) [PMID 28065597]; ABCF2 (BioGRID) [PMID 28675297]; AP2A1 (BioGRID) [PMID 28675297]; AP2M1 (BioGRID) [PMID 28675297]; ASCC3 (BioGRID) [PMID 28675297]; ATPAF2 (IntAct/BioGRID) [PMID 32296183]; BMS1 (BioGRID) [PMID 28675297]; BRAP (BioGRID) [PMID 19152073]; C14orf119 (IntAct/BioGRID) [PMID 32296183]; C2CD3 (IntAct/BioGRID) [PMID 27880917]; CCDC61 (IntAct/BioGRID) [PMID 27880917]; CCDC77 (IntAct/BioGRID) [PMID 27880917]; CCNB1 (BioGRID) [PMID 16784539]; CDC25B (BioGRID) [PMID 20956543]; CDC5L (BioGRID) [PMID 28675297]; CDC6 (BioGRID) [PMID 22117071]; CEP131 (IntAct/BioGRID) [PMID 27880917]; CEP135 (IntAct/BioGRID) [PMID 27880917]; CEP162 (IntAct/BioGRID) [PMID 27880917]; CEP290 (IntAct/BioGRID) [PMID 27880917]; CEP350 (IntAct/BioGRID) [PMID 27880917]; CHRM1 (BioGRID) [PMID 22117071]; CKAP2 (IntAct/BioGRID) [PMID 27880917]; CKAP5 (BioGRID) [PMID 28675297]; CLASP1 (BioGRID) [PMID 28675297].
CDC14A interacts with CNTROB (IntAct/BioGRID) [PMID 27880917]; CSPP1 (IntAct/BioGRID) [PMID 27880917]; CUL7 (IntAct/BioGRID) [PMID 27880917]; DAPK3 (IntAct/BioGRID) [PMID 27880917]; DDX27 (BioGRID) [PMID 28675297]; DDX54 (BioGRID) [PMID 28675297]; DIMT1 (BioGRID) [PMID 28675297]; EFL1 (IntAct/BioGRID) [PMID 27880917]; EIF2S2 (BioGRID) [PMID 28675297]; EIF3A (BioGRID) [PMID 28675297]; EXOSC10 (BioGRID) [PMID 28675297]; FZR1 (BioGRID/HPRD) [PMID 11598127]; GTF3C1 (BioGRID) [PMID 28675297]; HNF4A (BIND) [PMID 14988562]; IFT172 (BioGRID) [PMID 28675297]; IFT57 (IntAct/BioGRID) [PMID 27880917]; IGF2BP2 (IntAct/BioGRID) [PMID 27880917]; JCAD (IntAct/BioGRID) [PMID 27880917]; KIAA1328 (IntAct/BioGRID) [PMID 27880917]; KIF20A (BioGRID) [PMID 15263015]; KRI1 (BioGRID) [PMID 28675297]; KRT18 (IntAct/BioGRID) [PMID 27880917]; LMTK2 (IntAct/BioGRID) [PMID 28065597]; LRPPRC (BioGRID) [PMID 28675297]; LUZP1 (IntAct/BioGRID) [PMID 27880917, 28675297].
CDC14A interacts with MAP7D1 (BioGRID) [PMID 28675297]; MAPK12 (BioGRID) [PMID 20236090]; MAPRE2 (IntAct/BioGRID) [PMID 27880917]; MARK2 (BioGRID) [PMID 28675297]; MPHOSPH9 (IntAct/BioGRID) [PMID 27880917]; MSH6 (BioGRID) [PMID 28675297]; MTUS1 (IntAct/BioGRID) [PMID 27880917]; MYCBP2 (IntAct/BioGRID) [PMID 27880917]; NEFL (IntAct/BioGRID) [PMID 27880917]; NIN (IntAct/BioGRID) [PMID 27880917]; NOP2 (BioGRID) [PMID 28675297]; NPM1 (BioGRID) [PMID 14968112]; ODF2 (IntAct/BioGRID) [PMID 27880917]; PLEKHA7 (IntAct/BioGRID) [PMID 27880917]; PLK1 (BioGRID) [PMID 19390576]; POC5 (IntAct/BioGRID) [PMID 27880917]; POLDIP3 (BioGRID) [PMID 28675297]; POLR2A (BioGRID) [PMID 22020438]; POLRMT (BioGRID) [PMID 28675297]; PPFIA1 (BioGRID) [PMID 28675297]; PPIL4 (BioGRID) [PMID 28675297]; PPP6R1 (IntAct/BioGRID) [PMID 27880917]; PRPF8 (BioGRID) [PMID 28675297]; PRRC2A (IntAct/BioGRID) [PMID 27880917, 28675297]; PTBP3 (IntAct) [PMID 22575643].
CDC14A interacts with PTK7 (IntAct/BioGRID) [PMID 28065597]; RARA (BioGRID) [PMID 14968112]; RBM26 (BioGRID) [PMID 28675297]; RBM28 (BioGRID) [PMID 28675297]; ROR2 (IntAct/BioGRID) [PMID 28065597]; RPL13 (BioGRID) [PMID 28675297]; RRP1B (BioGRID) [PMID 28675297]; SF3B2 (BioGRID) [PMID 28675297]; SLC7A6 (BioGRID) [PMID 35271311]; SMC1A (BioGRID) [PMID 28675297]; SMC4 (BioGRID) [PMID 28675297]; SMCHD1 (BioGRID) [PMID 28675297]; SNRNP200 (BioGRID) [PMID 28675297]; SPICE1 (IntAct/BioGRID) [PMID 27880917]; SRRM1 (BioGRID) [PMID 28675297]; SRSF1 (BioGRID) [PMID 28675297]; TBC1D31 (IntAct/BioGRID) [PMID 27880917]; TCOF1 (BioGRID) [PMID 28675297]; TDRD3 (IntAct/BioGRID) [PMID 27880917]; TJP1 (IntAct/BioGRID) [PMID 27880917]; TOP3B (IntAct/BioGRID) [PMID 27880917]; TP53 (BioGRID/HPRD) [PMID 10644693]; TRIM36 (IntAct/BioGRID) [PMID 27880917]; VIRMA (BioGRID) [PMID 29507755]; WEE1 (BioGRID) [PMID 23051732].
CDC14A interacts with XRN1 (BioGRID) [PMID 28675297]; YTHDC2 (BioGRID) [PMID 28675297]; YWHAB (IntAct/BioGRID) [PMID 36931259]; YWHAE (IntAct/BioGRID) [PMID 36931259]; YWHAG (IntAct/BioGRID) [PMID 28514442, 33961781, 36931259]; YWHAH (IntAct/BioGRID) [PMID 36931259]; YWHAQ (IntAct/BioGRID) [PMID 36931259]; YWHAZ (IntAct/BioGRID) [PMID 36931259].